Robinow Sorauf Syndrome
Homo sapiens, Rat Genome Database disease ontology annotations

Identifier: DOID:9001080
Synonyms: acrocephalosyndactyly, Robinow-Sorauf type; craniosynostosis-bifid hallux syndrome
Parent terms: is a acrocephalosyndactylia; is a syndrome
Evidence codes: EXP inferred from experiment; IAGP association of genotype and phenotype

Genes annotated directly (1):
- TWIST1 (twist family bHLH transcription factor 1): EXP from CTD; IAGP from ClinVar; IAGP from OMIM; 2 more
